# 19204204-SupplementaryTable3

Organism: Homo sapiens
Source: Harmonizome dataset GeneSigDB Published Gene Signatures
Set type: PubMedID
Association: gene-PubMedID associations by PubMedID of publication reporting gene signature
Measurement: association by data aggregation

Genes (454):
CACYBP, STX5, PPM1H, AP2S1, ACADSB, HOXB5, ARHGAP35, RALGPS1, ANP32E, RANBP6, ELF3, SLC44A2, ABLIM1, CXCL1, ID4, IFRD1, TRIM29, GRB7, TCEAL1, ETFA, MPHOSPH6, STX7, NME4, LPGAT1, GARS1,
XRN2, ITGB1BP1, MGST2, NUMA1, FABP7, GSTT1, CTPS1, LMO7, HOXB6, ABCD3, ATOSA, RPS23, CDK7, FMOD, MAPK3, MCM3, ARPC5, SRP72, EXT2, PIEZO1, EIF4G3, BTG3, MUC1, RAB31, PLOD1,
GALNT10, CDH1, CRAT, SLC25A16, SPEG, SMARCE1, STK24, SPTSSA, PIK3R1, KIT, ZDHHC5, POLR3E, FMO5, NEK4, CA2, ODF2, CYBRD1, WWP1, KRT17, TGFBR3, DOK4, HMGCS2, PTMS, KRT7, ITM2C,
SOX9, KIF13B, FBXO17, H1-2, ARFRP1, ANG, TLE3, RAD52, SLC16A2, ANXA7, GTF2H2, CUL1, SCNN1A, INPP4B, NPEPPS, AFDN, FAM110A, B4GALT1, NQO1, CCND1, SPART, SLC20A1, GNAS, RFC3, CRABP2,
CYP2A7, STT3A, FOXA3, IGFBP5, S100P, TBPL1, PAPSS2, F2R, PON3, GSTP1, MAST4, EFNB2, PIP5K1A, S100A10, TMSB10, DEGS1, SPTAN1, SERINC1, ZNF516, BMERB1, PLAT, YBX3, CCL18, LXN, SGCE,
H1-0, TNC, C4B, TAP1, GSE1, SNX1, LAD1, ZFX, OMD, UNG, UTP20, NPAS2, ESR1, COPA, COMMD4, GSTM3, EPB41, HSPBP1, UBE2D3, CDC123, CNN3, PRKACB, ACAD11, RAB11FIP5, TCF12,
PTPRM, S100A1, ASAH1, TCEA3, HSD17B4, AP3M2, FAM222B, MAFG, ITGA2, TUT4, BMP4, SDHA, FKBP11, CD59, CTDSPL, LAMA5, PTPRT, NUDT15, FZD6, TOB1, PTK7, CAMK2N1, WIPF2, XBP1, ACTG2,
ATP6V0B, MED10, SELENBP1, SVEP1, PLXND1, NT5DC2, CPA3, BST2, TMEM45B, KDELR2, NAIP, LRBA, NRG1, DSC2, NRBF2, TMEM65, NLRP2, MTSS1, NFKBIZ, GALNT3, DXO, CHI3L2, CALU, FLNB, REPS2,
KAT6A, PITPNA, AKR1C2, MB, PRSS23, CDC42BPA, JMJD4, MGST1, REEP5, RAB9A, C19orf53, RAB14, SERPINH1, PLAAT4, MIB2, FOXA1, LSM1, BCAM, ERBB2, SLC4A3, TAGLN2, ADAM9, GPI, RSF1, PDGFRA,
HAPSTR1, GLUD1, ATOX1, TFF1, RERG, KDELR3, CITED2, SEMA3C, TCN1, IGLL1, TRPS1, KLHL42, DUSP4, SORBS2, TSC22D1, BEX3, ARSA, CP, COLEC12, ANKRD27, AS3MT, CDK2AP1, CLP1, B3GNT5, SDC2,
ALCAM, STK38, RGS5, C1orf198, F11R, TUSC3, TRAM1, EPOR, CLN5, BLVRA, CKMT1B, ACOX2, MKNK2, CTSH, CIB2, PRDX4, ACADVL, MLF1, CNIH4, MFGE8, KRT13, GYG1, BECN1, SLC7A6OS, ITPRID2,
CFB, LGALS9, FLOT2, RPL27A, CIT, PTPRN2, S100A11, H2BC21, STEAP2, TFAP2B, GLDC, HK1, NPNT, PIR, SLC5A6, CCNE1, RB1CC1, TFF3, ADRA2A, PPIF, ENTPD6, FXYD3, GABRP, PEA15, MMP14,
KL, PLK2, ANXA9, TFAP2C, IRS1, NPY1R, SLC9A7, TTYH3, OS9, SYNGR1, GSTM4, COX6C, H19, GSTM2, ACTC1, CX3CL1, PAM, SLC49A3, LAPTM4B, PNKD, CA11, QDPR, KCNK1, APPL2, PPP6C,
RALGPS2, ECHDC2, TMEM268, KRT6A, MLLT11, IFI6, PREP, GAS2L1, ATP6V1G1, RABEP1, MMP15, MALAT1, ABCF2, GULP1, VCL, UGT2B15, RACK1, MSX2, CHGB, CEACAM5, DIDO1, PPP1R15A, WNT5A, FBLN2, FADD,
DDB1, IGFBP2, PBX1, ANK3, KCTD15, PLSCR1, TFPI2, PCSK1, SLC3A2, KPNA6, ASF1A, CDH3, MST1, SHROOM3, CLIP4, SNRPN, HSF2, NREP, BMI1, FGFR4, COL6A3, RGL2, CAPN12, AKR7A2, C14orf132,
SCRN1, STOM, APOD, LMAN2L, STARD3, SPG7, CYFIP2, PRAME, CDK6, ALDH3A2, BEX2, SENP3, CCK, CBS, PLOD2, SLPI, BTN3A3, GPX4, IGBP1, FECH, MUC15, ACAA2, EBNA1BP2, PTPRK, PLXNB1,
AQP3, AMFR, SLC20A2, ADRM1, THAP11, NDP, SHC2, WFDC2, HSPB8, ZNF236, GRIA2, TP53BP2, STAT6, ACSL1, LIPH, CDC42EP4, GATA3, RAB2A, MX1, SIAH2, GABRE, NAT1, ZFP36L2, ATP6V1B1, GSTA4,
PSMB10, SAT1, JADE2, SLC39A6, MYH9, RPL10, FOXC1, SNED1, CYB5A, SLC40A1, CBR1, ADSL, ST6GALNAC2, GGH, ECHDC1, DIP2B, POSTN, SQLE, HCFC1R1, GRIA1, ECE1, TM9SF2, LTF, FLT1, CRABP1,
PDK3, MAP2K4, PPP2CB, SLC11A2

Study: PMID:19204204
Link: http://genesigdb.org/genesigdb/signaturedetail.jsp?signatureId=19204204-SupplementaryTable3
